Compound: L-thiocitrulline
Species: Homo sapiens
Database: DSigDB
Evidence: ChEMBL activity

Targets (2):
- CBX1 (chromobox 1): Potency 10000.0 nM
- EHMT2 (euchromatic histone lysine methyltransferase 2): Potency 1683.4 nM
